GO term: cystathionine beta-synthase activity
Species: Danio rerio
Database: Gene Ontology annotations
Description: Catalysis of the reaction: L-serine + L-homocysteine = cystathionine + H2O.
Identifier: GO:0004122
Parent terms: is a hydro-lyase activity
Aspect: molecular function
Evidence codes: IEA electronic annotation

Genes annotated directly (1):
- cbsb (cystathionine beta-synthase b): enables, IEA
